negative regulation of error-prone translesion synthesis
Candidozyma auris, Gene Ontology annotations

Any process that stops, prevents or reduces the frequency, rate or extent of error-prone translesion synthesis.

Identifier: GO:1904332
Synonyms: down regulation of error-prone translesion synthesis; down regulation of mutagenic PRR; down-regulation of error-prone translesion synthesis; down-regulation of mutagenic PRR; downregulation of error-prone translesion synthesis; downregulation of mutagenic PRR
Parent terms: is a negative regulation of response to stimulus; is a regulation of error-prone translesion synthesis; is a negative regulation of DNA biosynthetic process
Regulates: negatively regulates error-prone translesion synthesis
Aspect: biological process
Evidence codes: IEA electronic annotation

Genes annotated directly (1):
- B9J08_003800: acts upstream of or within, IEA
